Organism: Homo sapiens
Source: Orphanet rare diseases and associated genes

Associated genes (1):
- PUF60 (poly(U) binding splicing factor 60): role in the phenotype, PMID:27804958

Disease: 8q24.3 microdeletion syndrome
A multiple congenital anomalies/dysmorphic - intellectual disability syndrome characterized by feeding problems, growth retardation, microcephaly, developmental delay, digital and vertebral anomalies, joint laxity/dislocation, cardiac and renal defects, and dysmorphic facial features (including plagiocephaly, prominent forehead, bitemporal narrowing, bilateral coloboma, epicanthal folds, malformations of the outer and middle ear, wide nasal bridge, anteverted nares, prominent and bulbous nose tip, long philtrum, thin lips, high and narrow palate, micrognathia with prognathism/retrognathism, full cheeks, and short, broad neck). Additional variable manifestations include obstructive apneas, recurrent pneumonia, and seizures.
Identifier: ORPHA:508488
Parent terms: is a Rare syndrome with cardiac malformations; is a Malformation syndrome with short stature; is a Partial deletion of the long arm of chromosome 8 syndrome; is a Multiple congenital anomalies/dysmorphic syndrome-intellectual disability; is a Syndromic renal or urinary tract malformation; is a Genetic multiple congenital anomalies/dysmorphic syndrome-intellectual disability; is a Genetic malformation syndrome with short stature
